NRXN2 (Homo sapiens): relations recorded in curated interaction databases

NRXN2 interacts with AFDN (BioGRID/HPRD) [PMID 9707552]; CASK (HPRD) [PMID 8786425]; DDX24 (IntAct/HPRD) [PMID 16169070]; MACF1 (IntAct/BioGRID/HPRD) [PMID 12421765]; MAPK6 (IntAct/BioGRID) [PMID 21900206]; MAPT (IntAct) [PMID 35063084]; NLGN1 (BioGRID) [PMID 8576240]; NLGN2 (BioGRID) [PMID 8576240]; NLGN3 (HPRD) [PMID 8576240]; PATJ (HPRD) [PMID 9647694].